# inositol hexakisphosphate 1-kinase activity

Organism: Aspergillus nidulans FGSC A4
Source: Gene Ontology annotations
Aspect: molecular function
Evidence codes: IEA electronic annotation

Catalysis of the reaction: 1D-myo-inositol hexakisphosphate + ATP = 1-diphospho-1D-myo-inositol 2,3,4,5,6-pentakisphosphate + ADP.

Genes annotated directly (1):
- ANIA_05797 (inositol polyphosphate kinase VIP1): enables, IEA

Identifier: GO:0052723
Parent terms: is a inositol hexakisphosphate kinase activity
